# sebaceous gland development (GO:0048733)

Organism: Mus musculus
Source: miEAA, GO Annotations indirect mature

microRNAs (47):
mmu-let-7e-5p, mmu-miR-10a-5p, mmu-miR-10b-5p, mmu-miR-1192, mmu-miR-1195, mmu-miR-1199-5p, mmu-miR-122-5p, mmu-miR-124-3p, mmu-miR-125a-5p, mmu-miR-133a-3p, mmu-miR-133a-5p, mmu-miR-133b-3p, mmu-miR-135a-5p, mmu-miR-135b-5p, mmu-miR-146b-5p, mmu-miR-15a-5p, mmu-miR-181a-5p, mmu-miR-181b-5p, mmu-miR-1927, mmu-miR-204-5p, mmu-miR-211-5p, mmu-miR-223-3p, mmu-miR-23b-3p, mmu-miR-24-3p, mmu-miR-26a-5p,
mmu-miR-27b-3p, mmu-miR-297a-5p, mmu-miR-298-5p, mmu-miR-3082-5p, mmu-miR-3089-5p, mmu-miR-30e-5p, mmu-miR-324-3p, mmu-miR-339-5p, mmu-miR-425-5p, mmu-miR-466f-3p, mmu-miR-495-3p, mmu-miR-5135, mmu-miR-541-5p, mmu-miR-665-3p, mmu-miR-669m-3p, mmu-miR-692, mmu-miR-706, mmu-miR-709, mmu-miR-7b-5p, mmu-miR-804, mmu-miR-9-5p, mmu-miR-96-5p
